# adenylate cyclase-modulating g-protein coupled receptor signaling pathway

Organism: Homo sapiens
Source: Harmonizome dataset GO Biological Process Annotations 2015
Set type: biological process

The series of molecular signals generated as a consequence of a G-protein coupled receptor binding to its physiological ligand, where the pathway proceeds through activation or inhibition of adenylyl cyclase activity and a subsequent change in the concentration of cyclic AMP (cAMP). (Gene Ontology, GO_0007188)

Genes (126):
- HRH2 (histamine receptor H2)
- CRHR2 (corticotropin releasing hormone receptor 2)
- CALCRL (calcitonin receptor like receptor)
- RIC8A (RIC8 guanine nucleotide exchange factor A)
- GNA13 (G protein subunit alpha 13)
- GHRHR (growth hormone releasing hormone receptor)
- NPR3 (natriuretic peptide receptor 3)
- GNAQ (G protein subunit alpha q)
- PRKACB (protein kinase cAMP-activated catalytic subunit beta)
- GLP2R (glucagon like peptide 2 receptor)
- PDE4D (phosphodiesterase 4D)
- HTR1E (5-hydroxytryptamine receptor 1E)
- GNAT2 (G protein subunit alpha transducin 2)
- FFAR3 (free fatty acid receptor 3)
- RGS1 (regulator of G protein signaling 1)
- GNAZ (G protein subunit alpha z)
- CHRM5 (cholinergic receptor muscarinic 5)
- GABBR1 (gamma-aminobutyric acid type B receptor subunit 1)
- ADRB1 (adrenoceptor beta 1)
- HTR1B (5-hydroxytryptamine receptor 1B)
- HTR1F (5-hydroxytryptamine receptor 1F)
- ADCY8 (adenylate cyclase 8)
- ADCY7 (adenylate cyclase 7)
- GNAT3 (G protein subunit alpha transducin 3)
- ADRA2A (adrenoceptor alpha 2A)
- UCN2 (urocortin 2)
- S1PR4 (sphingosine-1-phosphate receptor 4)
- ADCY9 (adenylate cyclase 9)
- AVPR2 (arginine vasopressin receptor 2)
- RAPGEF2 (Rap guanine nucleotide exchange factor 2)
- GNAT1 (G protein subunit alpha transducin 1)
- OPRM1 (opioid receptor mu 1)
- FPR1 (formyl peptide receptor 1)
- P2RY1 (purinergic receptor P2Y1)
- GNG2 (G protein subunit gamma 2)
- DRD2 (dopamine receptor D2)
- GRM6 (glutamate metabotropic receptor 6)
- DRD4 (dopamine receptor D4)
- GPR37L1 (G protein-coupled receptor 37 like 1)
- GNAI2 (G protein subunit alpha i2)
- PTGER4 (prostaglandin E receptor 4)
- CHRM2 (cholinergic receptor muscarinic 2)
- GNA12 (G protein subunit alpha 12)
- PTH1R (parathyroid hormone 1 receptor)
- GNA11 (G protein subunit alpha 11)
- S1PR1 (sphingosine-1-phosphate receptor 1)
- S1PR3 (sphingosine-1-phosphate receptor 3)
- P2RY12 (purinergic receptor P2Y12)
- FLNA (filamin A)
- DRD5 (dopamine receptor D5)
- APLP1 (amyloid beta precursor like protein 1)
- GNA15 (G protein subunit alpha 15)
- NPY2R (neuropeptide Y receptor Y2)
- GCG (glucagon)
- CCR3 (C-C motif chemokine receptor 3)
- CHRM1 (cholinergic receptor muscarinic 1)
- PTH (parathyroid hormone)
- PTGER2 (prostaglandin E receptor 2)
- CORT (cortistatin)
- ADORA1 (adenosine A1 receptor)
- OPRD1 (opioid receptor delta 1)
- ADORA2A (adenosine A2a receptor)
- OPRL1 (opioid related nociceptin receptor 1)
- CHRM3 (cholinergic receptor muscarinic 3)
- GALR2 (galanin receptor 2)
- ADCY2 (adenylate cyclase 2)
- PTGIR (prostaglandin I2 receptor)
- OPRK1 (opioid receptor kappa 1)
- NHERF1 (NHERF family PDZ scaffold protein 1)
- MC4R (melanocortin 4 receptor)
- UCN3 (urocortin 3)
- GNAO1 (G protein subunit alpha o1)
- GNAL (G protein subunit alpha L)
- GRM4 (glutamate metabotropic receptor 4)
- DRD1 (dopamine receptor D1)
- GNAI3 (G protein subunit alpha i3)
- ADORA2B (adenosine A2b receptor)
- ADRA1D (adrenoceptor alpha 1D)
- FSHR (follicle stimulating hormone receptor)
- GPR26 (G protein-coupled receptor 26)
- GPR37 (G protein-coupled receptor 37)
- INSL3 (insulin like 3)
- GPR3 (G protein-coupled receptor 3)
- GNB1 (G protein subunit beta 1)
- GCGR (glucagon receptor)
- WASF2 (WASP family member 2)
- CHRM4 (cholinergic receptor muscarinic 4)
- ADRB2 (adrenoceptor beta 2)
- ADCY5 (adenylate cyclase 5)
- NPY1R (neuropeptide Y receptor Y1)
- CACNA1D (calcium voltage-gated channel subunit alpha1 D)
- GNAS (GNAS complex locus)
- ADRA1B (adrenoceptor alpha 1B)
- DRD3 (dopamine receptor D3)
- PTHLH (parathyroid hormone like hormone)
- MCHR1 (melanin concentrating hormone receptor 1)
- HTR1D (5-hydroxytryptamine receptor 1D)
- SSTR2 (somatostatin receptor 2)
- PTGDR2 (prostaglandin D2 receptor 2)
- ADCY1 (adenylate cyclase 1)
- CALCR (calcitonin receptor)
- HTR1A (5-hydroxytryptamine receptor 1A)
- RXFP2 (relaxin family peptide receptor 2)
- PTGER3 (prostaglandin E receptor 3)
- ADCY4 (adenylate cyclase 4)
- MC3R (melanocortin 3 receptor)
- GPR78 (G protein-coupled receptor 78)
- GALR3 (galanin receptor 3)
- GRK5 (G protein-coupled receptor kinase 5)
- ADCY6 (adenylate cyclase 6)
- CNR1 (cannabinoid receptor 1)
- LHCGR (luteinizing hormone/choriogonadotropin receptor)
- GHRH (growth hormone releasing hormone)
- GNAI1 (G protein subunit alpha i1)
- GNA14 (G protein subunit alpha 14)
- ADM2 (adrenomedullin 2)
- CALCA (calcitonin related polypeptide alpha)
- ADRB3 (adrenoceptor beta 3)
- GALR1 (galanin receptor 1)
- GRIK3 (glutamate ionotropic receptor kainate type subunit 3)
- TSHR (thyroid stimulating hormone receptor)
- ADCY3 (adenylate cyclase 3)
- GRM3 (glutamate metabotropic receptor 3)
- GRM8 (glutamate metabotropic receptor 8)
- GRM7 (glutamate metabotropic receptor 7)
- GRM2 (glutamate metabotropic receptor 2)

Link: http://amigo.geneontology.org/amigo/term/GO:0007188
